Organism: Homo sapiens
Source: Probes & Drugs

Targets (11):
- PLAU (plasminogen activator, urokinase): cellular pActivity 4.3
- ST14 (ST14 transmembrane serine protease matriptase): biochemical pActivity 5.1
- KLK14 (kallikrein related peptidase 14): cellular pActivity 5.8
- F2 (coagulation factor II, thrombin): cellular pActivity 5.5
- NGFG: cellular pActivity 6.2
- KLK8 (kallikrein related peptidase 8): cellular pActivity 6.6
- KLKB1 (kallikrein B1): cellular pActivity 7.3
- KLK7 (kallikrein related peptidase 7): cellular pActivity 4.4
- F10 (coagulation factor X): cellular pActivity 5.0
- KLK5 (kallikrein related peptidase 5): covalent; biochemical pActivity 8.05; cellular pActivity 8.05
- ELANE (elastase, neutrophil expressed): biochemical pActivity 5.2

Compound: PD170520
